Structure: preanal ganglion neuron
Species: Caenorhabditis elegans
Database: Alliance of Genome Resources curated wild-type expression
Description: neuron with cell body in the preanal ganglion.
Identifier: WBbt:0005447
Parent terms: is a neuron; part of preanal ganglion
Child terms with annotated genes: AS11 (35); PVY (3); PVV (4); PVT (138); PGA (1); PDC (5); PDB (31); PDA (46); VD13 (33); VD12 (39); VA12 (38); DD6 (42); DA9 (42); DA8 (38); PVP (40)

Genes expressed here (6):
- acr-18 (AcetylCholine Receptor): (Nematoda Life Stage, in situ reporter) PMID:23577128
- avr-15 (Ig-like domain-containing protein;Neurotransmitter-gated ion-channel transmembrane domain-containing protein): (adult Ce, in situ reporter) PMID:28677525; (L3 larva Ce, in situ reporter) PMID:28677525; 1 more
- clk-2 (Telomere length regulation protein clk-2): (Nematoda Life Stage, in situ reporter) PMID:11641227
- gly-2 (Alpha-1,6-mannosylglycoprotein 6-beta-N-acetylglucosaminyltransferase): (Nematoda Life Stage, in situ reporter) PMID:11937505
- seb-3 (G_PROTEIN_RECEP_F2_4 domain-containing protein): (Nematoda Life Stage, in situ reporter) PMID:27321013
- unc-53 (Adapter protein unc-53;Calponin-homology (CH) domain-containing protein): (Nematoda Life Stage, in situ reporter) PMID:12091307

Further genes annotated to more specific terms (228):
ace-2, ace-3, ace-4, acr-2, acr-5, alh-1, alr-1, angl-1, bnc-1, C15C8.4, C35D10.12, cam-1, ced-10, ced-4, ceh-100, ceh-13, ceh-14, ceh-17, ceh-18, ceh-20, ceh-21, ceh-30, ceh-38, ceh-39, ceh-41,
ceh-44, ceh-48, ceh-51, ceh-58, ceh-6, ceh-74, ceh-82, ceh-88, ceh-89, cfi-1, che-7, cho-1, cnd-1, cog-1, coq-8, cox-11, cwn-1, cyp-14A3, daf-1, daf-28, daf-4, dbl-1, ddr-1, del-1, dgn-1,
dkf-1, dop-2, dop-3, dop-5, dve-1, eat-4, efn-2, egl-5, exc-7, exp-1, F56A8.3, flp-12, flp-13, flp-18, flp-3, flp-5, flp-6, flp-7, fmi-1, gcy-1, gcy-14, gcy-2, gcy-3, glr-4, gnrr-6,
gpa-2, gpa-3, grd-6, grl-6, hasp-1, hlh-29, homt-1, hst-3.1, ida-1, ina-1, ins-26, ins-3, ins-4, ins-5, ins-6, inx-10, inx-17, inx-18, inx-3, inx-7, irx-1, itr-1, jmjd-3.1, kal-1, kin-20,
kvs-1, kvs-4, let-2, lev-8, lgc-35, lim-6, lin-11, lin-29, lin-39, lin-41, lite-1, mab-5, mbr-1, mec-1, mec-3, mig-1, mig-13, mir-234, nhr-22, nhr-67, nlp-14, nlp-7, nmgp-1, npr-1, npr-17,
nsy-7, ntc-1, odr-2, pag-3, paqr-2, pdf-1, pdf-2, pha-4, pin-2, plr-1, plx-1, pnc-1, ptl-1, pxf-1, R02E12.4, R144.11, rap-2, rgs-8.1, riok-1, scd-2, ser-1, ser-2, set-2, snf-11, sng-1,
sqr-1, sra-11, sra-36, srab-12, srab-23, srab-4, srb-16, srbc-52, srd-32, srd-4, sre-11, sre-30, sre-52, srg-39, srg-4, srh-11, sri-12, sri-36, srj-20, srj-27, srj-38, srj-5, srr-7, srr-8, srsx-12,
srsx-30, srsx-38, sru-48, srx-10, srx-17, srx-3, srxa-7, srz-102, srz-104, srz-13, srz-27, srz-54, str-143, str-178, str-236, str-247, str-249, str-250, str-31, syg-2, tba-2, tmed-4, tyra-3, ubc-1, unc-103,
unc-17, unc-25, unc-3, unc-30, unc-4, unc-42, unc-46, unc-47, unc-55, unc-6, unc-62, unc-7, unc-8, unc-9, vab-15, vab-3, wdr-5.1, wrk-1, xrn-2, zag-1, zfh-2, zig-1, zig-2, zig-3, zig-4,
zig-5, zig-8, ZK792.1
